Set: germ cell compartment size variant WBPhenotype:0001973
Species: Caenorhabditis elegans
Database: WormEnrichr library RNAi Phenotypes WormBase 2018
Set type: genes associated with a phenotype

Genes (175):
acs-1, act-1, act-2, act-3, act-4, act-5, adr-1, agef-1, air-1, algn-2, ani-2, aps-1, atln-1, atx-2, C11E4.6, C36A4.4, C37C3.2, C47G2.3, C49A9.9, cap-1, ccf-1, cdc-25.1, cgh-1, clec-207, clec-208,
cogc-4, copa-1, copb-2, copd-1, cwf-19L2, cyb-3, cyk-3, cyk-4, cyk-7, D2005.1, dhc-1, dut-1, dvc-1, E02H9.3, eef-2, efr-3, egg-4, egg-5, egg-6, eif-3.D, etc-1, evl-20, F21D5.7, F22G12.3, F35C5.3,
F48G7.5, F48G7.7, F48G7.8, fasn-1, fbxa-215, fem-3, fos-1, gck-1, gfat-1, gfat-2, gld-1, gld-2, gld-3, gna-2, hcp-3, hel-1, hmgr-1, hmgs-1, hrpr-1, hsp-1, hsp-90, ifet-1, iff-1, ints-4, K10F12.6,
kin-18, kin-19, knl-2, lam-1, let-502, let-526, let-767, lin-41, lin-45, lmn-1, mam-4, mfsd-13.2, mog-7, nhr-23, nhr-25, nmt-1, noca-1, npp-7, nssp-34, nud-1, oma-1, ostd-1, paa-1, pas-3, pas-4,
pas-5, pbs-2, pcf-11, pgm-3, ppk-1, ptc-1, ptc-2, ptr-2, rab-8, ran-1, ran-2, rga-3, rog-1, rpc-2, rpl-23, rpn-6.1, rpn-7, rpsa-1, rpt-1, rpt-3, rpt-4, sar-1, sca-1, sec-12, sec-16A.1,
sec-23, sec-24.1, sec-24.2, sly-1, smgl-1, snap-1, snap-29, snr-1, snr-4, snr-6, snx-14, spin-2, spk-1, srpa-68, stt-3, syx-5, szy-4, T01C3.11, T02H6.3, T04A8.7, tat-5, tba-1, tba-2, tba-4, tbg-1,
tpxl-1, uba-1, ubq-1, unc-45, uri-1, vha-1, vha-10, vha-12, vha-13, vha-14, vha-19, vps-45, vtip-1, wee-1.3, Y32G9B.1, Y41E3.1, Y51A2A.4, Y51H7C.41, Y54G2A.15, Y57E12AL.6, Y57G7A.5, ZC247.1, ZC376.8, ZK686.3, zmp-2
